Compounds and their targets, Probes & Drugs
Organism: Homo sapiens

ML118 Analog: RORC (biochemical pActivity 4.45); ALDH1A1 (biochemical pActivity 4.6)
WAY-307143: RORC (biochemical pActivity 4.45); ALDH1A1 (biochemical pActivity 4.7)
WAY-628605: RORC (biochemical pActivity 4.45); ALDH1A1 (biochemical pActivity 5.0)
PD228798: RORC (biochemical pActivity 4.45); ALDH1A1 (biochemical pActivity 6.05)
PD228236: RORC (biochemical pActivity 4.45); AMPC (biochemical pActivity 5.2); SKA (biochemical pActivity 4.93)
WAY-359505: RORC (biochemical pActivity 4.45); AMPC (biochemical pActivity 6.2)
PD242168: RORC (biochemical pActivity 4.45); AVPR2 (biochemical pActivity 4.4); AMPC (biochemical pActivity 5.05)
TRITON X: RORC (biochemical pActivity 4.45); CYP3A4 (biochemical pActivity 4.5)
PROSULTIAMINE: RORC (biochemical pActivity 4.45); FFP (biochemical pActivity 4.25)
PD229315: RORC (biochemical pActivity 4.45); FFP (biochemical pActivity 5.35); MAPK1 (biochemical pActivity 4.6)
PD230998: RORC (biochemical pActivity 4.45); FTL (biochemical pActivity 4.4); GAA (biochemical pActivity 4.5)
PD228956: RORC (biochemical pActivity 4.45); FTL (biochemical pActivity 4.5); POLB (biochemical pActivity 6.45)
PD228620: RORC (biochemical pActivity 4.45); FTL (biochemical pActivity 4.55)
SSR 69071: RORC (biochemical pActivity 4.45); FTL (biochemical pActivity 4.6)
FENOBAM: RORC (biochemical pActivity 4.45); GRM5 (biochemical pActivity 7.28)
ML250 Analog: RORC (biochemical pActivity 4.45); HPGD (biochemical pActivity 4.9)
PD228897: RORC (biochemical pActivity 4.45); HSD17B10 (biochemical pActivity 4.6); ALDH1A1 (biochemical pActivity 5.1)
PD229880: RORC (biochemical pActivity 4.45); HTT (biochemical pActivity 4.45); NPSR1 (biochemical pActivity 4.9)
PD233435: RORC (biochemical pActivity 4.45); IMPA1 (biochemical pActivity 4.92); THRB (biochemical pActivity 5.25)
PD231261: RORC (biochemical pActivity 4.45); KMT2A (biochemical pActivity 4.05)
PD227311: RORC (biochemical pActivity 4.45); KMT2A (biochemical pActivity 4.35)
BI-6C9: RORC (biochemical pActivity 4.45); KMT2A (biochemical pActivity 4.55); MEN1 (biochemical pActivity 4.55)
PD226220: RORC (biochemical pActivity 4.45); KMT2A (biochemical pActivity 4.55); MEN1 (biochemical pActivity 4.55)
PD227632: RORC (biochemical pActivity 4.45); KMT2A (biochemical pActivity 4.6); MEN1 (biochemical pActivity 4.6)
PD232558: RORC (biochemical pActivity 4.45); KMT2A (biochemical pActivity 5.15); MEN1 (biochemical pActivity 5.15)
WAY-641879: RORC (biochemical pActivity 4.45); LMNA (biochemical pActivity 4.45); ALDH1A1 (biochemical pActivity 4.4)
WAY-626915: RORC (biochemical pActivity 4.45); LMNA (biochemical pActivity 4.65); MAPT (biochemical pActivity 4.75)
WAY-388398: RORC (biochemical pActivity 4.45); MAPT (biochemical pActivity 4.6); FTL (biochemical pActivity 4.5)
WAY-303313: RORC (biochemical pActivity 4.45); MAPT (biochemical pActivity 4.75); AMPC (biochemical pActivity 4.35)
PD233124: RORC (biochemical pActivity 4.45); MAPT (biochemical pActivity 5.25)
AMCINAFIDE: RORC (biochemical pActivity 4.45); NPSR1 (biochemical pActivity 5.1)
Histidinol: RORC (biochemical pActivity 4.45); OR51E2 (cellular pActivity 10.46)
GI-568595: RORC (biochemical pActivity 4.45); POLB (biochemical pActivity 5.5); TGR (biochemical pActivity 4.3)
PD226456: RORC (biochemical pActivity 4.45); POLB (biochemical pActivity 6.9)
PD226732: RORC (biochemical pActivity 4.45); RAB9A (biochemical pActivity 5.45); NPC1 (biochemical pActivity 5.4)
WAY-233273: RORC (biochemical pActivity 4.45); RAB9A (biochemical pActivity 5.45); NPC1 (biochemical pActivity 5.55)
WAY-340177: RORC (biochemical pActivity 4.45); RAB9A (biochemical pActivity 5.6)
AMYLMETACRESOL: RORC (biochemical pActivity 4.45); SCN2A (antagonist)
PD230323: RORC (biochemical pActivity 4.45); TGR (biochemical pActivity 4.1)
PD226669: RORC (biochemical pActivity 4.45); TGR (biochemical pActivity 4.35)
